Organism: Mus musculus
Source: miEAA, miRWalk Organs mature

microRNAs (4):
mmu-miR-137-3p, mmu-miR-140-5p, mmu-miR-153-3p, mmu-miR-363-3p

microRNA set: Extremities
